Organism: Homo sapiens
Source: miEAA, miRWalk GO mature

microRNAs (9):
hsa-let-7b-5p, hsa-miR-20a-5p, hsa-miR-26b-5p, hsa-miR-335-5p, hsa-miR-106a-5p, hsa-miR-125a-5p, hsa-miR-1-3p, hsa-miR-221-3p, hsa-miR-92a-3p

microRNA set: GO0008430 selenium binding
